Compound: ethylenediamine
Species: Homo sapiens
Database: DSigDB
Evidence: PubChem bioassay activity

Targets (1):
- ESR1 (estrogen receptor 1): Potency 0.0376 uM; Potency 0.1995 uM; Potency 0.2131 uM; Ratio Potency (uM) 0.673341 uM
